Organism: Homo sapiens
Source: Harmonizome dataset COSMIC Cell Line Gene Mutation Profiles
Set type: cell line
Association: gene-cell line associations by mutation of gene in cell line
Measurement: gene mutation by data aggregation

Genes (456):
PASD1, OR2L1P, SERPINI2, DPYD, SRPK3, LILRB4, ANKRD24, FCRL5, DGKD, RUBCN, CTSB, RBM12, SCUBE3, KATNIP, TJP2, SGCE, VWA3B, ENTPD6, MRPS5, SLC4A9, SNX9, POMT1, DNAH11, SLC12A3, KMT2C,
CAMTA2, ZNF790, DNAH9, DOCK2, PNPLA8, FLG, VWA3A, CYP3A7, CCDC40, IQGAP1, ZNF461, ZDBF2, CSMD2, ADGRG3, TXNRD3, HCN4, BIN1, PITRM1, CNTN6, VAC14, COL17A1, RBM18, CNOT4, DHX9, ASXL1,
EFEMP1, TMC5, HYDIN, ADGRA1, RHPN2, CATSPER3, TSC22D1, CHRNA9, DGKB, FNIP1, H3C2, NCKAP5L, ACKR3, ATP13A5, AHRR, TMEM54, BCLAF1, EHD3, PCDHA4, SMG7, MYO15A, IDI1, BCL2, BRSK2, SERPINB9,
PHIP, MEGF8, ZFHX4, GPR137B, ZNF252P, RMDN3, CIAO3, SULT1C2, SNRNP200, WDFY3, GNAI2, PCDHGB1, ZNF106, ZFYVE26, SIDT2, SLC46A3, PRRC2A, PCM1, TMCO4, OR4C5, SACK1B, ZMYM2, GRM7, ANKRD30A, DTNBP1,
PDIA2, FBXL7, ID2, ADAMTS8, CD70, PCSK5, LRRC18, DAGLA, CD163L1, CNTNAP5, USP43, ATP10D, PRKAA2, CATSPERB, TMEFF2, PPFIA1, ZNF492, ZNF449, OR5D13, ANKRD50, SLC7A1, PSMC3IP, TRIM4, CRYBB1, WDR47,
HEXA, VPS18, DMKN, OR52B6, NUDCD1, LAMB2, DLK2, BDH2, FOXRED2, WDFY4, SAGE1, DIO2, DYNC1I1, HMGCS2, GSE1, AGMO, GGCX, LYPD2, CDC40, KIFC1, MYO18B, TMEM64, SBF2, TTC28, CNTLN,
PTEN, ARL13B, TMEM127, TRIM63, AMOT, PELP1, USP22, ZIM2, PLIN4, GREB1L, UGT2B10, WDR17, ADAMTSL2, MBTPS2, RYK, FCN1, HIF1A, TRIOBP, ACE, DNAH1, CCDC88C, USP9Y, ARHGAP4, THBS4, ATL2,
SLC35B2, EZH2, CNTNAP4, SEZ6L, ITPKA, STXBP5, MROH2B, BRD7, USP17L2, DPP4, SLC44A1, RGPD4, ARID5A, THSD7B, PCDH20, LRP12, NANP, MAP3K4, GRM6, WFS1, THEMIS, NISCH, METTL15, SACS, WTAP,
LRRC52, TRMT6, SLIT3, SUSD2, ADAMTS2, SARS1, MAGED1, MCUB, MYBPC3, VPS41, OR8B8, TAGAP, CYP1A2, ALDH1L2, WNK1, CNPPD1, P4HA2, PREX2, HOXB2, DENND2D, HLTF, PDPR, DCAF4L2, VIM, RPN1,
JARID2, EPM2A, GDAP2, SERPINB8, SDK1, GLI2, WDR36, CFAP91, FRG2C, MYO7B, MBD5, KRTAP9-1, PAPOLB, ZC3H15, CCDC82, ZFHX2, KANSL3, GPRASP1, SLC7A14, ZNF560, NHS, LAMA2, ABCA13, RAE1, KLF10,
CDH10, RAPGEF6, UNC80, H2AC11, FXR2, ZNF44, PHF21A, COL22A1, OR1S2, PGM3, AHNAK2, SLC2A12, ST8SIA6, KLHL36, KIAA1210, L3MBTL2, HOXD3, SIPA1L2, ATP11C, MTARC1, TATDN3, DGCR8, WEE1, ZNF696, CHI3L1,
EDAR, DRC8, STAB2, PCDHGA10, NCAN, RRBP1, CRIM1, ZNF367, AGT, RNF123, SH3GLB1, CLPTM1L, VWA1, IL7R, SOWAHB, DRD4, CYP4V2, OR10J3, ZNF429, CENPF, ARAP1, LRRN3, SAMD9, PCDHB4, CEP120,
TMEM63A, PEX5L, PKD1L3, TMEM71, ERC1, AKAP9, CEP68, KCTD3, PEG3, CCAR1, MSI1, MBL2, EP300, ACSM3, PIGK, NOS1, WDR44, EVL, OBSCN, JADE1, PJA1, AK9, DDX3Y, TRPM4, MDC1,
NSUN5P2, MAML3, KIAA1549, FMO5, MIA3, LAMC3, NFYC, DDX20, AXDND1, BRSK1, CLXN, ZBTB40, NT5C1B, DNAJC11, TECRL, FMN2, PTPRS, UBASH3B, FUBP1, USP29, ENTPD3, XPNPEP1, CEACAM16, PLA1A, HRH3,
PDZD2, ITIH5, TMEM41B, RXFP1, PIEZO1, RIF1, RNF150, TNS2, MYO9B, KLHL38, ITGB6, FGD4, CHRM3, ZNF257, DOCK1, ABCF3, ZC3H6, UHRF1, GRIA2, UACA, SCMH1, MUC2, SEMA6D, ANK2, TLR10,
PRDM6, TNIP3, PLEKHH2, PLAAT3, TXK, FAT1, TBCD, CD81, SH3RF3, F11, CPEB2, GAPDH, RELB, SDHA, FCGBP, DLC1, PRKCB, RPL22, CELSR1, POLQ, TRANK1, KCNN2, ST18, TP53, RIC8B,
TRRAP, CDS1, CEP250, RASSF6, RNF157, PON2, CTNNA2, KRTAP10-8, ANKIB1, TCTN1, NPY1R, TXNL4B, CUBN, FBN1, FSTL5, ARID1B, SNAPC1, ZNF19, DMAP1, CYP2C19, KATNA1, N4BP2, DNAH14, FMO6P, DCUN1D2,
OSBPL5, SYCP2, H2AC14, KCNQ3, PARP10, EGFR, TMTC1, ZNF296, SLC23A1, EIF2AK4, UBR4, NUAK1, IL31RA, SCGB1D2, OR6B1, ZNF804B, ASPM, MAP10, KRTAP5-2, OSBPL3, RGS6, H1-4, CFAP74, ARHGAP17, ADAM2,
H3C4, MUC16, INPP4B, PLXNB2, DBX2, MFSD2B

Set: RL
